Organism: Homo sapiens
Source: Rat Genome Database disease ontology annotations
Evidence codes: EXP inferred from experiment; IAGP association of genotype and phenotype; ISS sequence or structural similarity

Genes annotated directly (1):
- SETX (senataxin): EXP from CTD; IAGP from ClinVar; IAGP from OMIM; 21 more

Disease: amyotrophic lateral sclerosis type 4
An amyotrophic lateral sclerosis with juvenile onset that has material basis in mutation in the SETX gene on chromosome 9.
Identifier: DOID:0060196
Synonyms: ALS 4; ALS4; amyotrophic lateral sclerosis 4; dHMN with upper motor neuron signs; distal hereditary motor neuronopathy with pyramidal features; distal hereditary motor neuropathy with pyramidal features
Parent terms: is a Juvenile Amyotrophic Lateral Sclerosis
